# transaldolase activity

Organism: Dictyostelium discoideum
Source: Gene Ontology annotations
Aspect: molecular function
Evidence codes: IBA biological aspect of ancestor; IEA electronic annotation

Catalysis of the reaction: sedoheptulose 7-phosphate + D-glyceraldehyde 3-phosphate = D-erythrose 4-phosphate + D-fructose 6-phosphate.

Genes annotated directly (1):
- tal (hypothetical protein): enables, IEA; IBA

Identifier: GO:0004801
Synonyms: sedoheptulose-7-phosphate:D-glyceraldehyde-3-phosphate glyceronetransferase activity
Parent terms: is a transketolase or transaldolase activity
